Organism: Sus scrofa
Source: Gene Ontology annotations
Aspect: biological process
Evidence codes: IBA biological aspect of ancestor; IDA direct assay; IEA electronic annotation; ISS sequence or structural similarity

Genes annotated directly (3):
- HMGB2 (high mobility group box 2): involved in, IDA PMID:11275566; IEA
- TOP2A (DNA topoisomerase II alpha): involved in, IEA; ISS
- TOP2B (DNA topoisomerase II beta): involved in, IEA

Genes annotated directly: involved in, IEA; IBA (5):
- A0A8W4F7R9
- TOP1 (DNA topoisomerase I)
- TOP1MT (DNA topoisomerase I mitochondrial)
- TOP3A (DNA topoisomerase III alpha)
- TOP3B (DNA topoisomerase III beta)

GO term: DNA topological change
The process in which a transformation is induced in the topological structure of a double-stranded DNA helix, resulting in a change in linking number.
Identifier: GO:0006265
Parent terms: is a DNA metabolic process; is a DNA conformation change
